Organism: Homo sapiens
Source: ChEA3, GTEx co-expression library
Content: the 300 genes whose expression follows the factor's most closely across GTEx samples

Co-expressed genes (300):
HOXD3, HOXD8, TMEM200B, HOXA11, BNC2, HOXD9, HOXA6, TCF23, OSR2, SYTL4, FRMD6-AS2, TMEM200A, RERG, BNC2-AS1, DNM3OS, NFATC4, HOXD10, WT1-AS, SMARCE1, HOXA10, TSHZ3, DIO3OS, WT1, CALHM2, PABPC5,
PTGER3, TTC28, EMX2, FKBP7, SPART-AS1, IGFBP5, ISLR, COL6A1, TBC1D2B, GPR161, DENND2B, ADGRA2, NR2F2-AS1, ZNF665, PBX1, HOXD11, FBXL7, HOXC5, UBE2Q2P1, HOXA-AS3, HOXC6, RAP2C, CNTLN, BTN2A3P, LRRN4CL,
RYK, PDGFRA, EPS8, EVC2, MED12, VPS13B, SULF2, EXT2, NR2F2, SETMAR, GLI3, LEPROT, HOXB7, STK3, RAB34, ADAMTS5, C1GALT1C1L, OLFML3, PXDN, DDR2, TMEM18, SYDE1, HNRNPA0, COL6A2, KIRREL1,
TGFBR3, EMILIN1, CDKL1, DTWD1, DAB2, ATP11C, CHST14, EPHB4, LINC02310, GLI2, MXRA8, DET1, POGLUT3, DCHS1, PRKD3, EVC, ADAMTS9-AS2, COL5A1, CDK4, PGR, SLC37A3, CRTAP, GAS1, NID1, PTK7,
SNCAIP, RPL23, PRIMPOL, LGALS1, ZNF618, EHD2, COMMD6, DNAJC13, TSHZ2, RSPO1, FRMD7, ARNT, TSPAN4, HCG11, WDR75, POGLUT2, RIPOR3, PDGFRB, PDGFC, SPART, TMEM138, LINC01117, SMAD5, HOXA10-AS, TMEM218,
NPHP3, PCDH18, RAI2, TULP3, BMP1, SOX13, RBM43, SEC11A, KIF7, EMX2OS, SGCE, ESR1, TCEAL9, TCEAL1, ANGPTL1, NXNL2, IRS1, BST2, TBC1D19, EEF1A1, RPL5, CEP135, TCEAL4, CDKN1C, ZNF354C,
ZMYM1, ADAM33, MMP14, REV3L, PRDM5, CAVIN1, TCF7L2, HOXC4, HNMT, FOXL2NB, TRIM4, IL17RD, RPL10, RAP2C-AS1, ECE1, CEP89, RPS8, TIMP2, ZNF322, ZNF559, FOXL2, CNPY4, LIMA1, ZNF616, STAG1,
PBRM1, ANXA5, TAF1, ZFX, TAF2, MRGPRF-AS1, ZNF503, IFT52, GOLGA6L4, RARS2, FBXL12, ESYT1, L3MBTL3, ZFTA, ZBTB8A, ST13, ABRAXAS1, CLSTN2, MAP7D3, TRIB2, MSH6, SCAF8, SLC25A24, PCOLCE-AS1, CEP120,
MTAP, PPIL4, GAS1RR, DCP1B, DUBR, LZTS2, CDK15, ANGPT4, HFE, LATS1, SEC14L1P1, FAM114A1, NRK, ZNF311, NRP1, HDAC7, AXL, SUPT20HL2, GABPA, CWC22, BTBD19, MEX3A, TNS2, GORAB, VGLL4,
EBF1, CCDC50, PCDHGB6, MFAP2, INVS, TIPE3, TRPC4, PEAR1, LINC01265, SIX5, HPS3, ZNF558, IGFBP4, GNG11, MAMDC2, EVA1B, SHC1, SRPX, CD276, ANKFY1, SH3BP5, LINC01139, ZNF32-AS2, SLC66A3, FPGS,
AR, GNS, PKN2, ZNF347, METAP1D, PRLR, PML, WASHC4, RBMS1, HELQ, ZNF765, EIF2B1, LAMC1, GASK1B-AS1, HTR7P1, ANGPTL2, RAB13, NSA2, ZNF214, ICE2, RPL22, SUPT20HL1, ZBTB12, HSPG2, TXLNG,
PLOD3, TMEM98, ATP2B4, SH3PXD2B, VAT1, PARVA, LAPTM4A, SNHG32, DNAJC5, EDA2R, EIF2D, RBMX, KLHL20, CTDSP2, WDR81, C1S, LINC01914, MRGPRF, LINC00908, CLMP, ATG5, EFEMP2, LAMC1-AS1, TGFB1I1, TOLLIP

Transcription factor: HOXD4 (homeobox D4)
